# telencephalon septum (part 1 of 3)

Organism: Mus musculus
Source: Alliance of Genome Resources curated wild-type expression
Aspect: anatomical structure

Genes expressed here (1316):
- 9130024F11Rik (RIKEN cDNA 9130024F11 gene): (TS22, RNA in situ) PMID:14681479; (TS22, RNA in situ) PMID:17953485
- Aacs: (TS22, RNA in situ) PMID:14681479
- Aass: (TS22, RNA in situ) PMID:14681479
- Aatf: (TS22, RNA in situ) PMID:14681479
- Abat: (TS22, RNA in situ) PMID:14681479
- Abca1: (TS22, RNA in situ) PMID:14681479
- Abcc4: (TS22, RNA in situ) PMID:14681479
- Abcc5: (TS22, RNA in situ) PMID:14681479
- Abcc9 (ATP-binding cassette, sub-family C member 9): (TS22, RNA in situ) PMID:14681479
- Abcd2: (TS22, RNA in situ) PMID:14681479
- Abcd3 (ATP-binding cassette, sub-family D member 3): (TS22, RNA in situ) PMID:14681479
- Abcf2: (TS22, RNA in situ) PMID:14681479
- Abcg1: (TS22, RNA in situ) PMID:14681479
- Abcg4 (ATP binding cassette subfamily G member 4): (TS22, RNA in situ) PMID:14681479
- Abracl: (TS22, RNA in situ) PMID:14681479
- Acaa2: (TS22, RNA in situ) PMID:14681479
- Acaca: (TS22, RNA in situ) PMID:14681479
- Acad8: (TS22, RNA in situ) PMID:14681479
- Acad9: (TS22, RNA in situ) PMID:14681479
- Acadl: (TS22, RNA in situ) PMID:14681479
- Acadm: (TS22, RNA in situ) PMID:14681479
- Acadsb: (TS22, RNA in situ) PMID:14681479
- Acat2: (TS22, RNA in situ) PMID:14681479
- Acly: (TS22, RNA in situ) PMID:14681479
- Aco1: (TS22, RNA in situ) PMID:14681479
- Aco2: (TS22, RNA in situ) PMID:14681479
- Acot1: (TS22, RNA in situ) PMID:14681479
- Acot2: (TS22, RNA in situ) PMID:14681479
- Acot3: (TS22, RNA in situ) PMID:14681479
- Acot7: (TS22, RNA in situ) PMID:14681479
- Acox1: (TS22, RNA in situ) PMID:14681479
- Acp1: (TS22, RNA in situ) PMID:14681479
- Acsbg1: (TS22, RNA in situ) PMID:14681479
- Acsl3: (TS22, RNA in situ) PMID:14681479
- Acsl6: (TS22, RNA in situ) PMID:14681479
- Acss1: (TS22, RNA in situ) PMID:14681479
- Acss2: (TS22, RNA in situ) PMID:14681479
- Actc1: (TS22, RNA in situ) PMID:14681479
- Actr10: (TS22, RNA in situ) PMID:14681479
- Adamts5: (TS22, RNA in situ) PMID:14681479
- Adar (adenosine deaminase, RNA-specific): (TS22, RNA in situ) PMID:14681479
- Adarb2: (TS22, RNA in situ) PMID:14681479
- Adat1: (TS22, RNA in situ) PMID:14681479
- Adcy1: (TS22, RNA in situ) PMID:14681479; (TS28, RNA in situ) PMID:16615126
- Adcy2: (TS22, RNA in situ) PMID:14681479; (TS28, RNA in situ) PMID:16615126
- Adcy3: (TS22, RNA in situ) PMID:14681479; (TS28, RNA in situ) PMID:16615126
- Adcy4: (TS22, RNA in situ) PMID:14681479
- Adcy5: (TS22, RNA in situ) PMID:14681479; (TS28, RNA in situ) PMID:16615126
- Adcy6: (TS28, RNA in situ) PMID:16615126; (TS22, RNA in situ) PMID:14681479
- Adcy7: (TS22, RNA in situ) PMID:14681479
- Adcy8: (TS22, RNA in situ) PMID:14681479; (TS22, RNA in situ) PMID:17953485
- Adcy9: (TS28, RNA in situ) PMID:16615126; (TS22, RNA in situ) PMID:14681479
- Adh5: (TS22, RNA in situ) PMID:14681479
- Adhfe1: (TS22, RNA in situ) PMID:14681479
- Adk: (TS22, RNA in situ) PMID:14681479
- Adsl: (TS22, RNA in situ) PMID:14681479
- Aff1: (TS22, RNA in situ) PMID:14681479
- Aff3: (TS22, RNA in situ) PMID:14681479
- Aff4 (AF4/FMR2 family, member 4): (TS22, RNA in situ) PMID:14681479
- Agk (acylglycerol kinase): (TS22, RNA in situ) PMID:14681479
- Agpat3: (TS22, RNA in situ) PMID:14681479
- Agpat5: (TS22, RNA in situ) PMID:14681479
- Ahcy (S-adenosylhomocysteine hydrolase): (TS22, RNA in situ) PMID:14681479
- Ahcyl1: (TS22, RNA in situ) PMID:14681479
- Ahi1: (TS28, immunohistochemistry) PMID:18785627
- AI606473 (expressed sequence AI606473): (TS22, RNA in situ) PMID:14681479
- Ak2: (TS22, RNA in situ) PMID:14681479
- Ak3: (TS22, RNA in situ) PMID:14681479
- Ak4 (adenylate kinase 4): (TS22, RNA in situ) PMID:14681479
- Akap8: (TS22, RNA in situ) PMID:14681479
- Akna: (TS22, RNA in situ) PMID:14681479
- Akr1b1: (TS22, RNA in situ) PMID:14681479
- Aldh18a1: (TS22, RNA in situ) PMID:14681479
- Aldh1a3 (aldehyde dehydrogenase family 1, subfamily A3): (TS24, immunohistochemistry) PMID:15269172; (TS22, RNA in situ) PMID:10906479; 1 more
- Aldh1l1: (TS22, RNA in situ) PMID:14681479
- Aldh2: (TS22, RNA in situ) PMID:14681479
- Aldh4a1: (TS22, RNA in situ) PMID:14681479
- Aldh7a1: (TS22, RNA in situ) PMID:14681479
- Aldoa: (TS22, RNA in situ) PMID:14681479
- Aldoc: (TS22, RNA in situ) PMID:14681479
- Alg2: (TS22, RNA in situ) PMID:14681479
- Alk: (TS23, RNA in situ) PMID:37291945
- Als2: (TS28, knock-in reporter) PMID:15686953
- Amd1: (TS22, RNA in situ) PMID:14681479
- Amd2: (TS22, RNA in situ) PMID:14681479
- Ano1: (TS22, RNA in situ) PMID:14681479
- Anp32a: (TS22, RNA in situ) PMID:14681479
- Anpep: (TS22, RNA in situ) PMID:14681479
- Ap2b1: (TS22, RNA in situ) PMID:14681479
- Ap2m1: (TS22, RNA in situ) PMID:14681479
- Apba2: (TS22, RNA in situ) PMID:14681479
- Apbb1: (TS22, RNA in situ) PMID:14681479
- Apc: (TS23, RNA in situ) PMID:21267068
- Apc2: (TS23, RNA in situ) PMID:21267068
- App: (TS22, RNA in situ) PMID:14681479
- Ar: (TS26, RT-PCR) PMID:25398007
- Arf3: (TS22, RNA in situ) PMID:14681479
- Arhgap11a: (TS22, RNA in situ) PMID:14681479
- Arhgap5: (TS22, RNA in situ) PMID:17953485; (TS22, RNA in situ) PMID:14681479
- Arid1a: (TS22, RNA in situ) PMID:14681479
- Arid1b: (TS22, RNA in situ) PMID:14681479
- Arnt: (TS23, RNA in situ) PMID:12502753; (TS27, RNA in situ) PMID:12502753
- Arnt2: (TS27, RNA in situ) PMID:12502753; (TS23, RNA in situ) PMID:12502753
- Arx: (TS22, RNA in situ) PMID:17953485; (TS22, RNA in situ) PMID:14681479; 1 more
- Arxes1: (TS23, RNA in situ) PMID:21267068
- Asb4 (ankyrin repeat and SOCS box-containing 4): (TS22, RNA in situ) PMID:14681479
- Ascl1: (TS22, RNA in situ) PMID:14681479; (TS23, RNA in situ) PMID:19030180
- Ascl2: (TS22, RNA in situ) PMID:14681479
- Asl: (TS22, RNA in situ) PMID:14681479
- Asrgl1: (TS22, RNA in situ) PMID:14681479; (TS23, RNA in situ) PMID:21267068
- Ass1: (TS22, RNA in situ) PMID:14681479
- Atf5 (activating transcription factor 5): (TS22, RNA in situ) PMID:14681479
- Atm: (TS22, RNA in situ) PMID:14681479
- Atp1a2: (TS22, RNA in situ) PMID:14681479
- Atp2b1: (TS22, RNA in situ) PMID:14681479
- Atp2b3: (TS22, RNA in situ) PMID:14681479
- Atp5f1a: (TS22, RNA in situ) PMID:14681479
- Atp5mc3: (TS22, RNA in situ) PMID:14681479
- Atp5pd: (TS22, RNA in situ) PMID:14681479
- Atp5pf: (TS22, RNA in situ) PMID:14681479
- Atp6v0a1: (TS22, RNA in situ) PMID:14681479
- Atp6v0b: (TS22, RNA in situ) PMID:14681479
- Atp6v0c: (TS22, RNA in situ) PMID:14681479
- Atp6v1a: (TS22, RNA in situ) PMID:14681479
- Atp6v1d: (TS22, RNA in situ) PMID:14681479
- Atp6v1e1: (TS22, RNA in situ) PMID:14681479
- Atp6v1g1: (TS22, RNA in situ) PMID:14681479
- Atp7b (ATPase, copper transporting, beta polypeptide): (TS22, RNA in situ) PMID:14681479
- Aurkaip1: (TS22, RNA in situ) PMID:14681479
- Aurkb: (TS22, RNA in situ) PMID:14681479
- Auts2: (TS22, RNA in situ) PMID:14681479
- Bach1: (TS22, RNA in situ) PMID:14681479
- Bambi: (TS22, RNA in situ) PMID:14681479
- Bcan: (TS22, RNA in situ) PMID:17953485; (TS22, RNA in situ) PMID:14681479
- Bcat2: (TS22, RNA in situ) PMID:14681479
- Bckdhb (branched chain ketoacid dehydrogenase E1, beta polypeptide): (TS22, RNA in situ) PMID:14681479
- Bcl11a: (TS23, RNA in situ) PMID:19030180
- Bcl9: (TS23, RNA in situ) PMID:21267068
- Bco1: (TS22, RNA in situ) PMID:14681479
- Bdh1: (TS22, RNA in situ) PMID:14681479
- Bdnf: (TS22, RNA in situ) PMID:14681479; (TS22, RNA in situ) PMID:17953485
- Bhlhe22: (TS22, RNA in situ) PMID:14681479
- Bicral: (TS22, RNA in situ) PMID:14681479
- Birc5 (baculoviral IAP repeat-containing 5): (TS22, RNA in situ) PMID:14681479
- Bmi1 (Bmi1 proto-oncogene, polycomb ring finger): (TS22, RNA in situ) PMID:14681479
- Bmp4: (TS22, RNA in situ) PMID:14681479
- Bmpr1a: (TS22, RNA in situ) PMID:14681479
- Bnip3l: (TS22, RNA in situ) PMID:14681479
- Brca1: (TS22, RNA in situ) PMID:14681479
- Brpf1 (bromodomain and PHD finger containing, 1): (TS27, knock-in reporter) PMID:24646517
- Brwd1: (TS22, RNA in situ) PMID:14681479
- Bsx: (TS22, RNA in situ) PMID:14678827; (TS28, RNA in situ) PMID:14678827
- Btf3: (TS22, RNA in situ) PMID:14681479
- Btf3l4: (TS22, RNA in situ) PMID:14681479
- Btg3: (TS22, RNA in situ) PMID:14681479
- Btrc: (TS23, RNA in situ) PMID:21267068
- Bub1b: (TS22, RNA in situ) PMID:14681479
- Ca11: (TS22, RNA in situ) PMID:14681479
- Ca12: (TS22, RNA in situ) PMID:14681479
- Ca15: (TS22, RNA in situ) PMID:14681479
- Ca2: (TS22, RNA in situ) PMID:14681479
- Cad: (TS22, RNA in situ) PMID:14681479
- Cadps: (TS24, immunohistochemistry) PMID:16506193
- Calb1: (TS28, immunohistochemistry) PMID:18700968; (TS27, immunohistochemistry) PMID:18700968; 2 more
- Calb2: (TS23, immunohistochemistry) PMID:18331873; (TS22, RNA in situ) PMID:17953485; 1 more
- Calm1: (TS22, RNA in situ) PMID:14681479
- Calm2: (TS22, RNA in situ) PMID:14681479
- Calm3 (calmodulin 3): (TS22, RNA in situ) PMID:14681479
- Camk2a: (TS23, RNA in situ) PMID:21267068
- Camk2g (calcium/calmodulin-dependent protein kinase II gamma): (TS22, RNA in situ) PMID:14681479
- Camk2n1: (TS25, RNA in situ) PMID:20693275
- Camta2: (TS23, RNA in situ) PMID:21267068
- Cars1: (TS22, RNA in situ) PMID:14681479
- Cask: (TS22, RNA in situ) PMID:14681479
- Casp3: (TS25, immunohistochemistry) PMID:27399968
- Cbfa2t2: (TS22, RNA in situ) PMID:14681479
- Cbfb: (TS22, RNA in situ) PMID:14681479
- Cbr1 (carbonyl reductase 1): (TS22, RNA in situ) PMID:14681479
- Cbx1: (TS22, RNA in situ) PMID:14681479
- Cbx5: (TS22, RNA in situ) PMID:14681479
- Ccn1: (TS22, RNA in situ) PMID:14681479
- Ccna2: (TS22, RNA in situ) PMID:14681479
- Ccnd2: (TS22, RNA in situ) PMID:14681479
- Ccnl2: (TS22, RNA in situ) PMID:14681479
- Cd38: (TS22, RNA in situ) PMID:14681479
- Cd81: (TS22, RNA in situ) PMID:14681479
- Cdc14a: (TS22, RNA in situ) PMID:14681479
- Cdc42: (TS23, RNA in situ) PMID:21267068
- Cdca5: (TS22, RNA in situ) PMID:14681479
- Cdca7: (TS22, RNA in situ) PMID:14681479
- Cdh10: (TS22, RNA in situ) PMID:14681479
- Cdh11: (TS22, RNA in situ) PMID:14681479; (TS22, RNA in situ) PMID:8853994
- Cdh13: (TS22, RNA in situ) PMID:17953485; (TS22, RNA in situ) PMID:14681479
- Cdh18: (TS22, RNA in situ) PMID:21862448
- Cdh19: (TS22, RNA in situ) PMID:14681479
- Cdh2: (TS22, RNA in situ) PMID:14681479
- Cdh4: (TS22, RNA in situ) PMID:14681479
- Cdh5: (TS22, RNA in situ) PMID:14681479
- Cdh6: (TS22, RNA in situ) PMID:14681479
- Cdh8: (TS22, RNA in situ) PMID:14681479; (TS22, RNA in situ) PMID:17953485
- Cdh9: (TS22, RNA in situ) PMID:14681479
- Cdk1: (TS22, RNA in situ) PMID:14681479
- Cdk11b (cyclin dependent kinase 11B): (TS22, RNA in situ) PMID:14681479
- Cdk14: (TS22, RNA in situ) PMID:14681479
- Cdk2: (TS22, RNA in situ) PMID:14681479
- Cdk4: (TS22, RNA in situ) PMID:14681479
- Cdk5: (TS22, RNA in situ) PMID:14681479
- Cdk5r1: (TS22, RNA in situ) PMID:14681479
- Cdkn1a: (TS22, RNA in situ) PMID:14681479
- Cdkn1c: (TS22, RNA in situ) PMID:14681479
- Cdkn2c: (TS22, RNA in situ) PMID:14681479
- Cdo1: (TS22, RNA in situ) PMID:14681479
- Cemip2: (TS22, RNA in situ) PMID:17953485; (TS22, RNA in situ) PMID:14681479
- Cer1: (TS22, RNA in situ) PMID:17953485; (TS22, RNA in situ) PMID:14681479
- Cerk: (TS22, RNA in situ) PMID:14681479
- Ces2g (carboxylesterase 2G): (TS22, RNA in situ) PMID:14681479
- Chac1: (TS22, western) PMID:22445366; (TS24, western) PMID:22445366
- Chaf1b: (TS22, RNA in situ) PMID:14681479
- Chat: (TS28, immunohistochemistry) PMID:18700968; (TS27, immunohistochemistry) PMID:23806960
- Chd2: (TS22, RNA in situ) PMID:14681479
- Chdh: (TS22, RNA in situ) PMID:14681479
- Chkb: (TS22, RNA in situ) PMID:14681479
- Chodl: (TS22, RNA in situ) PMID:14681479
- Chrd: (TS22, RNA in situ) PMID:14681479
- Chrm3: (TS22, RNA in situ) PMID:14681479
- Chrm4: (TS22, RNA in situ) PMID:14681479
- Chrna4: (TS22, RNA in situ) PMID:17953485; (TS22, RNA in situ) PMID:14681479
- Chrnb2: (TS22, RNA in situ) PMID:14681479
- Chrnb4: (TS22, RNA in situ) PMID:17953485; (TS22, RNA in situ) PMID:14681479
- Chst2: (TS22, RNA in situ) PMID:14681479
- Cited2: (TS22, RNA in situ) PMID:14681479
- Ckb (creatine kinase, brain): (TS22, RNA in situ) PMID:14681479
- Ckm: (TS22, RNA in situ) PMID:14681479
- Clu: (TS22, RNA in situ) PMID:14681479
- Clybl: (TS22, RNA in situ) PMID:14681479
- Cnih1: (TS22, RNA in situ) PMID:14681479
- Cnih2: (TS22, RNA in situ) PMID:14681479
- Cnih3: (TS22, RNA in situ) PMID:14681479
- Cnot1: (TS22, RNA in situ) PMID:14681479
- Cnot6: (TS22, RNA in situ) PMID:14681479
- Cnr1: (TS27, immunohistochemistry) PMID:23806960; (TS26, RNA in situ) PMID:23806960; 2 more
- Cntf: (TS22, RNA in situ) PMID:14681479; (TS22, RNA in situ) PMID:17953485
- Cntn1: (TS22, RNA in situ) PMID:14681479
- Col18a1: (TS22, RNA in situ) PMID:14681479
- Col4a1: (TS22, RNA in situ) PMID:14681479
- Col6a1: (TS22, RNA in situ) PMID:14681479
- Comt: (TS22, RNA in situ) PMID:14681479
- Comtd1: (TS22, RNA in situ) PMID:14681479
- Copg1: (TS22, RNA in situ) PMID:14681479
- Cops2 (COP9 signalosome subunit 2): (TS22, RNA in situ) PMID:14681479
- Cox4i2: (TS22, RNA in situ) PMID:14681479
- Cox5a: (TS22, RNA in situ) PMID:14681479
- Cox7c: (TS22, RNA in situ) PMID:14681479
- Coxfa4 (cytochrome c oxidase associated subunit FA4): (TS22, RNA in situ) PMID:14681479
- Cpa6: (TS28, RNA in situ) PMID:15950771
- Cpd: (TS22, RNA in situ) PMID:14681479
- Cpe: (TS22, RNA in situ) PMID:14681479
- Cpt1a: (TS22, RNA in situ) PMID:14681479
- Cpt1c: (TS22, RNA in situ) PMID:14681479
- Cpt2: (TS22, RNA in situ) PMID:14681479
- Cpxm1: (TS22, RNA in situ) PMID:14681479
- Crat: (TS22, RNA in situ) PMID:14681479
- Crebzf: (TS22, RNA in situ) PMID:14681479
- Crhr2 (corticotropin releasing hormone receptor 2): (TS28, RNA in situ) PMID:15514029
- Crim1: (TS22, RNA in situ) PMID:34321999
- Crls1: (TS22, RNA in situ) PMID:14681479
- Cry2: (TS22, RNA in situ) PMID:14681479
- Cryzl1: (TS22, RNA in situ) PMID:14681479
- Cs: (TS22, RNA in situ) PMID:14681479
- Csl: (TS22, RNA in situ) PMID:14681479
- Csmd3: (TS25, RNA in situ) PMID:21862448; (TS22, RNA in situ) PMID:21862448
- Csnk1d: (TS23, RNA in situ) PMID:21267068
- Csnk1e: (TS23, RNA in situ) PMID:21267068
- Csnk2a1: (TS23, RNA in situ) PMID:21267068; (TS22, RNA in situ) PMID:14681479
- Csnk2a2: (TS23, RNA in situ) PMID:21267068; (TS22, RNA in situ) PMID:14681479
- Csnk2b: (TS23, RNA in situ) PMID:21267068
- Csrp1: (TS22, RNA in situ) PMID:14681479
- Ctnna1: (TS22, RNA in situ) PMID:14681479
- Ctnna2: (TS22, RNA in situ) PMID:14681479
- Ctnnb1: (TS23, RNA in situ) PMID:21267068; (TS22, RNA in situ) PMID:14681479
- Ctnnbip1 (catenin beta interacting protein 1): (TS23, RNA in situ) PMID:21267068
- Ctps1: (TS22, RNA in situ) PMID:14681479
- Ctps2: (TS22, RNA in situ) PMID:14681479
- Cul5: (TS26, knock-in reporter) PMID:30269386; (TS24, knock-in reporter) PMID:30269386
- Cux1: (TS22, RNA in situ) PMID:14681479
- Cxcl12: (TS22, RNA in situ) PMID:14681479
- Cxxc4: (TS23, RNA in situ) PMID:21267068
- Cyfip1: (TS28, RNA in situ) PMID:9756361
- Cyp19a1: (TS23, immunohistochemistry) PMID:26231585; (TS26, RT-PCR) PMID:25398007
- Cyp39a1: (TS22, RNA in situ) PMID:14681479
- Cyp4f13: (TS22, RNA in situ) PMID:14681479
- Cyp4f14: (TS22, RNA in situ) PMID:14681479
- Cyp51: (TS22, RNA in situ) PMID:14681479
- D16Ertd472e: (TS22, RNA in situ) PMID:14681479
- Daam1 (dishevelled associated activator of morphogenesis 1): (TS23, RNA in situ) PMID:21267068
- Dab1: (TS22, RNA in situ) PMID:14681479
- Dact1: (TS23, RNA in situ) PMID:21267068
- Dagla: (TS27, immunohistochemistry) PMID:23806960
- Dars1: (TS22, RNA in situ) PMID:14681479
- Dars2: (TS22, RNA in situ) PMID:14681479
- Dazap1: (TS22, RNA in situ) PMID:14681479
- Dbt: (TS22, RNA in situ) PMID:14681479
- Dbx1: (TS20, RNA in situ) PMID:22421355
- Dcc: (TS27, immunohistochemistry) PMID:11044395
- Dcdc5: (TS22, RNA in situ) PMID:16869982
- Dck: (TS22, RNA in situ) PMID:14681479
- Dclk2: (TS22, RNA in situ) PMID:14681479
- Dctd: (TS22, RNA in situ) PMID:14681479
- Ddah1 (dimethylarginine dimethylaminohydrolase 1): (TS22, RNA in situ) PMID:14681479
- Ddah2: (TS22, RNA in situ) PMID:14681479
- Ddc: (TS22, RNA in situ) PMID:14681479
- Ddost: (TS22, RNA in situ) PMID:14681479
- Ddx3x: (TS22, RNA in situ) PMID:14681479
- Ddx5 (DEAD box helicase 5): (TS22, RNA in situ) PMID:14681479
- Degs1: (TS22, RNA in situ) PMID:14681479
- Dek: (TS22, RNA in situ) PMID:21194568
- Dennd6b: (TS23, RNA in situ) PMID:21267068
- Dgat2 (diacylglycerol O-acyltransferase 2): (TS22, RNA in situ) PMID:14681479
- Dgkg (diacylglycerol kinase, gamma): (TS22, RNA in situ) PMID:14681479
- Dhcr24: (TS22, RNA in situ) PMID:14681479
- Dhfr: (TS22, RNA in situ) PMID:14681479
- Dkk4 (dickkopf WNT signaling pathway inhibitor 4): (TS23, RNA in situ) PMID:21267068; (TS22, RNA in situ) PMID:14681479
- Dld (dihydrolipoamide dehydrogenase): (TS22, RNA in situ) PMID:14681479
- Dlk1: (TS22, RNA in situ) PMID:14681479
- Dll1: (TS22, RNA in situ) PMID:14681479
- Dlst: (TS22, RNA in situ) PMID:14681479
- Dlx1: (TS22, RNA in situ) PMID:21194568; (TS22, RNA in situ) PMID:14681479; 1 more
- Dlx2: (TS23, RNA in situ) PMID:19030180; (TS22, RNA in situ) PMID:14681479; 3 more
- Dlx3: (TS22, RNA in situ) PMID:14681479
- Dlx5: (TS23, RNA in situ) PMID:19030180; (TS23, RNA in situ) PMID:12948657; 2 more
- Dlx6: (TS23, RNA in situ) PMID:19030180; (TS22, RNA in situ) PMID:14681479
- Dlx6os1: (TS22, RNA in situ) PMID:15376329
- Dmrt2 (doublesex and mab-3 related transcription factor 2): (TS20, RNA in situ) PMID:41630050; (TS26, RNA in situ) PMID:41630050
- Dmrta1: (TS20, RNA in situ) PMID:41630050
- Dmrta2: (TS20, RNA in situ) PMID:41630050
- Dmrtb1: (TS20, RNA in situ) PMID:41630050; (TS26, RNA in situ) PMID:41630050
- Dnajb5: (TS23, RNA in situ) PMID:21267068
- Dnajb9: (TS22, RNA in situ) PMID:14681479
- Dnmt1: (TS22, RNA in situ) PMID:14681479
- Dnmt3b (DNA methyltransferase 3B): (TS22, RNA in situ) PMID:14681479
- Dnmt3l: (TS22, RNA in situ) PMID:14681479
- Dpf2: (TS22, RNA in situ) PMID:14681479
- Dpm1: (TS22, RNA in situ) PMID:14681479
- Dpyd: (TS22, RNA in situ) PMID:14681479
- Dpysl2: (TS22, RNA in situ) PMID:14681479
- Dpysl3: (TS22, RNA in situ) PMID:14681479
- Dpysl4 (dihydropyrimidinase-like 4): (TS22, RNA in situ) PMID:14681479
- Draxin: (TS25, knock-in reporter) PMID:20621059
- Drd1: (TS22, RNA in situ) PMID:14681479
- Drd2: (TS22, RNA in situ) PMID:14681479; (TS23, RNA in situ) PMID:19030180
- Drg1: (TS22, RNA in situ) PMID:14681479
- Dscam: (TS27, RNA in situ) PMID:9426258
- Dtd1: (TS22, RNA in situ) PMID:14681479
- Dtx1: (TS22, RNA in situ) PMID:14681479; (TS22, RNA in situ) PMID:17953485
- Dtymk: (TS22, RNA in situ) PMID:14681479
- Dusp1: (TS22, RNA in situ) PMID:14681479
- Dusp10: (TS22, RNA in situ) PMID:14681479
- Dusp16: (TS22, RNA in situ) PMID:14681479
- Dusp7: (TS22, RNA in situ) PMID:14681479
- Dusp9: (TS22, RNA in situ) PMID:14681479
- Dvl1 (dishevelled segment polarity protein 1): (TS23, RNA in situ) PMID:21267068
- Dvl3: (TS23, RNA in situ) PMID:21267068
- E2f3: (TS22, RNA in situ) PMID:14681479
- E2f4: (TS22, RNA in situ) PMID:14681479
- E2f6: (TS22, RNA in situ) PMID:14681479
- Ebf2: (TS21, RNA in situ) PMID:22421355; (TS20, RNA in situ) PMID:22421355
- Ebf3: (TS20, RNA in situ) PMID:22421355
- Echs1: (TS22, RNA in situ) PMID:14681479
- Eci2: (TS22, RNA in situ) PMID:14681479
- Efna1: (TS22, RNA in situ) PMID:14681479
- Efna2: (TS22, RNA in situ) PMID:14681479
- Efna5: (TS22, RNA in situ) PMID:14681479; (TS26, immunohistochemistry) PMID:19576892; 6 more
- Efnb1: (TS22, RNA in situ) PMID:14681479
- Efnb3: (TS23, RNA in situ) PMID:21267068; (TS22, RNA in situ) PMID:17953485; 1 more
- Elf2: (TS22, RNA in situ) PMID:14681479
- Elf4 (E74 like ETS transcription factor 4): (TS22, RNA in situ) PMID:14681479
- Elfn1: (TS28, immunohistochemistry) PMID:25047565
- Elk1 (ETS transcription factor ELK1): (TS22, RNA in situ) PMID:14681479
- Elk3: (TS22, RNA in situ) PMID:14681479
- Elovl2: (TS22, RNA in situ) PMID:14681479
- Elovl5: (TS22, RNA in situ) PMID:14681479
- Elovl6: (TS22, RNA in situ) PMID:14681479
- Enah: (TS28, knock-in reporter) PMID:10069337
- Enc1: (TS22, RNA in situ) PMID:14681479
- Eno1: (TS22, RNA in situ) PMID:14681479
- Eno2: (TS22, RNA in situ) PMID:14681479
- Eno3: (TS22, RNA in situ) PMID:14681479
- Entpd6: (TS22, RNA in situ) PMID:14681479
- Eomes: (TS28, knock-in reporter) PMID:19830823
- Epcam: (TS22, RNA in situ) PMID:14681479
- Epcip: (TS22, RNA in situ) PMID:14681479
- Epha4: (TS22, RNA in situ) PMID:14681479
- Epha5: (TS25, knock-in reporter) PMID:19326470; (TS25, RNA in situ) PMID:9221918; 1 more
- Epha7: (TS22, RNA in situ) PMID:14681479
- Ephb1 (Eph receptor B1): (TS22, RNA in situ) PMID:14681479
- Ephb2: (TS22, RNA in situ) PMID:14681479
- Ephb6: (TS22, RNA in situ) PMID:14681479
- Eps8: (TS24, RNA in situ) PMID:7566980
- Erg: (TS22, RNA in situ) PMID:14681479
- Erh: (TS22, RNA in situ) PMID:14681479
- Esco2: (TS22, RNA in situ) PMID:14681479
- Esd (esterase D/formylglutathione hydrolase): (TS22, RNA in situ) PMID:14681479
- Espl1: (TS22, RNA in situ) PMID:14681479
- Esr1: (TS26, RT-PCR) PMID:25398007; (TS22, RNA in situ) PMID:14681479
- Esr2: (TS26, RT-PCR) PMID:25398007
- Etfa: (TS22, RNA in situ) PMID:14681479
- Etfdh: (TS22, RNA in situ) PMID:14681479
- Ets1: (TS22, RNA in situ) PMID:14681479
- Etv1: (TS23, RNA in situ) PMID:19030180
- Etv6: (TS22, RNA in situ) PMID:14681479
- Eva1c: (TS22, RNA in situ) PMID:14681479
- Ext1 (exostosin glycosyltransferase 1): (TS22, RNA in situ) PMID:14681479
- Extl3: (TS22, RNA in situ) PMID:14681479
- Ezr: (TS22, RNA in situ) PMID:14681479
- Fabp3: (TS22, RNA in situ) PMID:14681479
- Fam114a2: (TS22, RNA in situ) PMID:14681479
- Fam3c: (TS28, western) PMID:27256505
- Fars2: (TS22, RNA in situ) PMID:14681479
- Farsb: (TS22, RNA in situ) PMID:14681479
- Fasn (fatty acid synthase): (TS22, RNA in situ) PMID:14681479
- Fgf11: (TS22, RNA in situ) PMID:14681479
- Fgf12: (TS22, RNA in situ) PMID:16123981; (TS22, RNA in situ) PMID:14681479
- Fgf13: (TS22, RNA in situ) PMID:14681479
- Fgf14 (fibroblast growth factor 14): (TS22, RNA in situ) PMID:14681479; (TS22, RNA in situ) PMID:17953485; 1 more
- Fgf15: (TS22, RNA in situ) PMID:12915315; (TS22, RNA in situ) PMID:17953485; 9 more
- Fgf17: (TS22, RNA in situ) PMID:14681479; (TS22, RNA in situ) PMID:16123981
- Fgf18: (TS22, RNA in situ) PMID:14681479
- Fgf3: (TS22, RNA in situ) PMID:14681479; (TS22, RNA in situ) PMID:16123981
- Fgf5: (TS22, RNA in situ) PMID:14681479; (TS22, RNA in situ) PMID:16123981
- Fgf8 (fibroblast growth factor 8): (TS22, RNA in situ) PMID:14681479
- Fgfbp3: (TS23, RNA in situ) PMID:21267068
- Fgfr1: (TS22, RNA in situ) PMID:14681479
- Fgfr2: (TS22, RNA in situ) PMID:14681479
- Fgfr3: (TS22, RNA in situ) PMID:14681479
- Fgfr4: (TS22, RNA in situ) PMID:14681479
- Fh1: (TS22, RNA in situ) PMID:14681479
- Fhl1 (four and a half LIM domains 1): (TS22, RNA in situ) PMID:14681479
- Fkbp3: (TS22, RNA in situ) PMID:14681479
- Flot1: (TS22, RNA in situ) PMID:14681479
- Foxb2: (TS22, RNA in situ) PMID:14681479
- Foxe3: (TS22, RNA in situ) PMID:14681479
- Foxj2: (TS22, RNA in situ) PMID:14681479
- Foxm1: (TS22, RNA in situ) PMID:21194568
- Foxp2: (TS28, RNA in situ) PMID:12687690; (TS28, immunohistochemistry) PMID:12687690
- Frat2: (TS23, RNA in situ) PMID:21267068; (TS22, RNA in situ) PMID:14681479
- Frs2: (TS26, RNA in situ) PMID:15094036
- Frs3: (TS26, RNA in situ) PMID:15094036
- Fstl1 (follistatin-like 1): (TS28, RNA in situ) PMID:19595790
- Fth1: (TS22, RNA in situ) PMID:14681479
- Fuca1: (TS22, RNA in situ) PMID:14681479
- Fut4: (TS27, immunohistochemistry) PMID:23615909
- Fyn: (TS22, RNA in situ) PMID:14681479
- Fzd2: (TS23, RNA in situ) PMID:21267068; (TS22, RNA in situ) PMID:14681479; 1 more
- Fzd3: (TS22, RNA in situ) PMID:14681479; (TS23, RNA in situ) PMID:21267068
- Fzd4 (frizzled class receptor 4): (TS23, RNA in situ) PMID:21267068; (TS22, RNA in situ) PMID:14681479
- Fzd6: (TS23, RNA in situ) PMID:21267068; (TS22, RNA in situ) PMID:14681479
- Fzd7: (TS23, RNA in situ) PMID:21267068; (TS22, RNA in situ) PMID:14681479
- Fzd8: (TS22, RNA in situ) PMID:17953485; (TS22, RNA in situ) PMID:14681479; 1 more
- Fzd9 (frizzled class receptor 9): (TS23, RNA in situ) PMID:21267068
- G3bp1 (G3BP stress granule assembly factor 1): (TS22, RNA in situ) PMID:14681479

Identifier: EMAPA:32837
Parent terms: part of telencephalon
Child terms with annotated genes: lateral septal complex (50); medial septal complex (32); posterior septal complex (5); septal nucleus (109)
